# FOCAD

Organism: Homo sapiens
Source: miEAA, miRTarBase mature

microRNAs (13):
hsa-miR-1277-5p, hsa-miR-154-3p, hsa-miR-186-5p, hsa-miR-190a-3p, hsa-miR-3074-3p, hsa-miR-485-3p, hsa-miR-487a-3p, hsa-miR-5011-5p, hsa-miR-539-3p, hsa-miR-5692a, hsa-miR-5692b, hsa-miR-5692c, hsa-miR-6083
